GO term: mitotic G2 cell size control checkpoint signaling
Species: Candidozyma auris
Database: Gene Ontology annotations
Description: A signal transduction process that contributes to a cell size control checkpoint prior to the G2/M transition of mitosis.
Identifier: GO:0031569
Synonyms: G2 cell size control checkpoint; G2/M transition size control checkpoint; mitotic cell cycle G2/M transition size control checkpoint
Parent terms: is a negative regulation of G2/M transition of mitotic cell cycle; is a mitotic cell size control checkpoint signaling
Aspect: biological process
Evidence codes: IEA electronic annotation

Genes annotated directly (1):
- B9J08_005249: acts upstream of or within, IEA
